Organism: Homo sapiens
Source: miEAA, GO Annotations indirect mature

microRNAs (112):
- hsa-miR-8485
- hsa-miR-506-3p
- hsa-miR-6507-5p
- hsa-miR-490-3p
- hsa-miR-96-5p
- hsa-miR-4691-5p
- hsa-miR-148b-3p
- hsa-miR-3680-5p
- hsa-miR-6868-5p
- hsa-miR-302a-5p
- hsa-miR-603
- hsa-miR-1229-3p
- hsa-miR-340-5p
- hsa-miR-377-3p
- hsa-miR-519a-3p
- hsa-miR-20a-5p
- hsa-miR-526b-3p
- hsa-miR-4477a
- hsa-miR-146a-5p
- hsa-miR-193b-3p
- hsa-miR-5688
- hsa-let-7b-5p
- hsa-miR-301b-3p
- hsa-miR-3688-3p
- hsa-miR-16-5p
- hsa-miR-362-3p
- hsa-miR-148a-3p
- hsa-miR-1468-3p
- hsa-miR-548aj-5p
- hsa-miR-342-3p
- hsa-miR-7-2-3p
- hsa-miR-17-5p
- hsa-miR-188-3p
- hsa-miR-144-5p
- hsa-miR-124-3p
- hsa-miR-584-3p
- hsa-miR-126-3p
- hsa-miR-300
- hsa-miR-766-3p
- hsa-miR-877-3p
- hsa-miR-221-5p
- hsa-miR-1260a
- hsa-miR-342-5p
- hsa-miR-501-5p
- hsa-miR-519d-3p
- hsa-miR-331-3p
- hsa-miR-106b-3p
- hsa-miR-203a-3p
- hsa-miR-320a-3p
- hsa-miR-3941
- hsa-miR-8073
- hsa-miR-29c-3p
- hsa-miR-409-3p
- hsa-miR-3156-3p
- hsa-miR-548f-5p
- hsa-miR-7-1-3p
- hsa-miR-423-5p
- hsa-miR-20b-5p
- hsa-miR-519b-3p
- hsa-miR-329-3p
- hsa-miR-520h
- hsa-miR-5093
- hsa-miR-382-5p
- hsa-miR-106a-5p
- hsa-miR-4295
- hsa-miR-584-5p
- hsa-miR-548g-5p
- hsa-miR-6792-3p
- hsa-miR-483-3p
- hsa-miR-218-5p
- hsa-miR-6768-3p
- hsa-miR-892c-5p
- hsa-miR-296-3p
- hsa-miR-324-3p
- hsa-miR-222-5p
- hsa-miR-149-5p
- hsa-miR-106b-5p
- hsa-miR-644a
- hsa-miR-130b-3p
- hsa-miR-92a-3p
- hsa-miR-23b-3p
- hsa-miR-454-3p
- hsa-miR-192-5p
- hsa-miR-506-5p
- hsa-miR-1260b
- hsa-miR-135a-5p
- hsa-miR-93-5p
- hsa-miR-301a-3p
- hsa-miR-4719
- hsa-miR-29b-2-5p
- hsa-miR-495-3p
- hsa-miR-4798-3p
- hsa-miR-125b-1-3p
- hsa-miR-548aw
- hsa-miR-4662a-5p
- hsa-miR-519c-3p
- hsa-miR-215-5p
- hsa-miR-17-3p
- hsa-miR-6755-3p
- hsa-miR-130a-3p
- hsa-miR-548x-5p
- hsa-miR-5680
- hsa-miR-145-5p
- hsa-miR-520g-3p
- hsa-miR-484
- hsa-miR-4753-5p
- hsa-miR-769-3p
- hsa-miR-488-5p
- hsa-miR-3666
- hsa-miR-25-3p
- hsa-miR-615-3p
- hsa-miR-335-5p

microRNA set: aspartic-type endopeptidase inhibitor activity (GO:0019828)
